# CENP-T-W-S-X complex

Organism: Schizosaccharomyces pombe
Source: Gene Ontology annotations
Aspect: cellular component
Evidence codes: TAS traceable author statement

A histone-variant containing protein complex which forms a centromere specific nucleosome-like structure, involved in centromeric chromatin organization.

Genes annotated directly (4):
- mhf1 (protein mhf1): part of, TAS PMID:34810257
- wip1 (CENP-W family protein Wip1): part of, TAS PMID:34810257
- cnp20 (centromere receptor protein cnp20): part of, TAS PMID:34810257
- mhf2 (FANCM-MHF complex subunit Mhf2): part of, TAS PMID:34810257

Identifier: GO:0061838
Parent terms: is a nuclear protein-containing complex; part of chromosome, centromeric region
